Ectromelia virus ERPV IFN alpha/beta receptor
Homo sapiens, Enrichr library Virus-Host PPI P-HIPSTer 2020

Set type: human proteins that interact, or are predicted to interact, with a virus or viral protein
Resource: http://phipster.org/

Genes (100):
- IGSF5 (immunoglobulin superfamily member 5)
- YWHAB (tyrosine 3-monooxygenase/tryptophan 5-monooxygenase activation protein beta)
- BRCA1 (BRCA1 DNA repair associated)
- ARHGEF4 (Rho guanine nucleotide exchange factor 4)
- ESAM (endothelial cell adhesion molecule)
- IFNE (interferon epsilon)
- TRGC1 (T cell receptor gamma constant 1)
- SMAD3 (SMAD family member 3)
- SRC (SRC proto-oncogene, non-receptor tyrosine kinase)
- MYBPHL (myosin binding protein H like)
- VCPIP1 (valosin containing protein interacting protein 1)
- UBC (ubiquitin C)
- YWHAE (tyrosine 3-monooxygenase/tryptophan 5-monooxygenase activation protein epsilon)
- IFNA6 (interferon alpha 6)
- KIR3DS1 (killer cell immunoglobulin like receptor, three Ig domains and short cytoplasmic tail 1)
- HLA-DQB2 (major histocompatibility complex, class II, DQ beta 2)
- FER (FER tyrosine kinase)
- ESR1 (estrogen receptor 1)
- TRDC (T cell receptor delta constant)
- NRG1 (neuregulin 1)
- PPFIA4 (PPFI scaffold protein A4)
- SRPK2 (SRSF protein kinase 2)
- ALPK2 (alpha kinase 2)
- APP (amyloid beta precursor protein)
- FCRLA (Fc receptor like A)
- CRTAM (cytotoxic and regulatory T cell molecule)
- PPP3CB (protein phosphatase 3 catalytic subunit beta)
- YWHAH (tyrosine 3-monooxygenase/tryptophan 5-monooxygenase activation protein eta)
- GRB2 (growth factor receptor bound protein 2)
- PDGFRL (platelet derived growth factor receptor like)
- SFN (stratifin)
- IFNA5 (interferon alpha 5)
- VSIG10 (V-set and immunoglobulin domain containing 10)
- DTX3 (deltex E3 ubiquitin ligase 3)
- TRBC2 (T cell receptor beta constant 2)
- ATM (ATM serine/threonine kinase)
- TTN (titin)
- TRIP10 (thyroid hormone receptor interactor 10)
- YWHAZ (tyrosine 3-monooxygenase/tryptophan 5-monooxygenase activation protein zeta)
- IFNA17 (interferon alpha 17)
- CEACAM16 (CEA cell adhesion molecule 16, tectorial membrane component)
- SPTBN5 (spectrin beta, non-erythrocytic 5)
- STAT1 (signal transducer and activator of transcription 1)
- CEACAM21 (CEA cell adhesion molecule 21)
- IL1RAPL1 (interleukin 1 receptor accessory protein like 1)
- HLA-B (major histocompatibility complex, class I, B)
- VCAM1 (vascular cell adhesion molecule 1)
- STAT3 (signal transducer and activator of transcription 3)
- FN1 (fibronectin 1)
- SIGLEC1 (sialic acid binding Ig like lectin 1)
- HLA-DRB3 (major histocompatibility complex, class II, DR beta 3)
- CSNK2A1 (casein kinase 2 alpha 1)
- HEPACAM (hepatic and glial cell adhesion molecule)
- NRG2 (neuregulin 2)
- PALLD (palladin, cytoskeletal associated protein)
- HLA-DRB4 (major histocompatibility complex, class II, DR beta 4)
- YWHAQ (tyrosine 3-monooxygenase/tryptophan 5-monooxygenase activation protein theta)
- LILRB5 (leukocyte immunoglobulin like receptor B5)
- MUSK (muscle associated receptor tyrosine kinase)
- CD8A (CD8 subunit alpha)
- KALRN (kalirin RhoGEF kinase)
- FLNA (filamin A)
- FGFR4 (fibroblast growth factor receptor 4)
- IFNA4 (interferon alpha 4)
- TRGC2 (T cell receptor gamma constant 2)
- PDCD5 (programmed cell death 5)
- IL1R2 (interleukin 1 receptor type 2)
- EGFR (epidermal growth factor receptor)
- EPHA7 (EPH receptor A7)
- ITGB1 (integrin subunit beta 1)
- UNC13B (unc-13 homolog B)
- B2M (beta-2-microglobulin)
- HLA-DMA (major histocompatibility complex, class II, DM alpha)
- SIGLEC6 (sialic acid binding Ig like lectin 6)
- PPP3CA (protein phosphatase 3 catalytic subunit alpha)
- EP300 (EP300 lysine acetyltransferase)
- LRRC24 (leucine rich repeat containing 24)
- HLA-A (major histocompatibility complex, class I, A)
- KAZALD1 (Kazal type serine peptidase inhibitor domain 1)
- HLA-H (major histocompatibility complex, class I, H (pseudogene))
- IFNA10 (interferon alpha 10)
- HLA-C (major histocompatibility complex, class I, C)
- EZR (ezrin)
- A8MT79
- HLA-DRB1 (major histocompatibility complex, class II, DR beta 1)
- VARS1 (valyl-tRNA synthetase 1)
- ITGA4 (integrin subunit alpha 4)
- RAPH1 (Ras association (RalGDS/AF-6) and pleckstrin homology domains 1)
- ROR2 (ROR family WNT receptor 2)
- MERTK (MER proto-oncogene, tyrosine kinase)
- TMIGD1 (transmembrane and immunoglobulin domain containing 1)
- IFNW1 (interferon omega 1)
- ALPK3 (alpha kinase 3)
- PFAS (phosphoribosylformylglycinamidine synthase)
- IFNA21 (interferon alpha 21)
- LILRB1 (leukocyte immunoglobulin like receptor B1)
- UBD (ubiquitin like modifier D)
- YWHAG (tyrosine 3-monooxygenase/tryptophan 5-monooxygenase activation protein gamma)
- IFNA14 (interferon alpha 14)
- LILRB2 (leukocyte immunoglobulin like receptor B2)
